dilatator operculi
Danio rerio, Alliance of Genome Resources curated wild-type expression

Mandibular muscle that inserts along the dorsolateral faces of the opercles.  Responsible for opercular abduction.

Identifier: ZFA:0000498
Synonyms: dilatator opercula
Parent terms: is a anatomical entity; is a mandibular muscle
Aspect: zebrafish anatomy

Genes expressed here (11):
- six1b (SIX homeobox 1b): (Larval:Protruding-mouth, RNA in situ) PMID:19409884
- thbs4b (thrombospondin 4b): (Larval:Protruding-mouth, immunohistochemistry) PMID:24941943
- homer1b (homer scaffold protein 1b): (Hatching:Pec-fin, RNA in situ) PMID:23936160
- myf5 (myogenic factor 5): (Larval:Protruding-mouth, RNA in situ) PMID:19409884
- msc (musculin (activated B-cell factor-1)): (Larval:Protruding-mouth, RNA in situ) PMID:21347725
- tnnc1b (troponin C type 1b (slow)): (Larval:Day 4, RNA in situ) PMID:18480160
- myod1 (myogenic differentiation 1): (Hatching:Long-pec, RNA in situ) PMID:21490065
- ret (ret proto-oncogene receptor tyrosine kinase): (Hatching:Long-pec, RNA in situ) PMID:21490065; (Larval:Protruding-mouth, RNA in situ) PMID:21490065
- unc45b (unc-45 myosin chaperone B): (Larval:Protruding-mouth, RNA in situ) PMID:17586488
- myl2a (myosin, light chain 2a, regulatory, cardiac, slow): (Larval:Protruding-mouth, RNA in situ) PMID:29738878
- smyhc2 (slow myosin heavy chain 2): (Larval:Day 4, RNA in situ) PMID:18480160
